Organism: Homo sapiens
Source: Enrichr library Orphanet Augmented 2021
Set type: genes associated with a disease
Resource: http://www.orphadata.org/

Genes (101):
- ABCA12 (ATP binding cassette subfamily A member 12)
- ADGRF4 (adhesion G protein-coupled receptor F4)
- ALDH3B2 (aldehyde dehydrogenase 3 family member B2)
- ALOXE3 (arachidonate epidermal lipoxygenase 3)
- ANXA8 (annexin A8)
- ANXA8L1 (annexin A8 like 1)
- CALML3 (calmodulin like 3)
- CALML5 (calmodulin like 5)
- CDH1 (cadherin 1)
- CDH3 (cadherin 3)
- CDSN (corneodesmosin)
- CLCA2 (chloride channel accessory 2)
- CLDN1 (claudin 1)
- CLDN4 (claudin 4)
- DSC3 (desmocollin 3)
- EHF (ETS homologous factor)
- EPN3 (epsin 3)
- ESRP1 (epithelial splicing regulatory protein 1)
- EVPL (envoplakin)
- FAM25A (family with sequence similarity 25 member A)
- FGFBP1 (fibroblast growth factor binding protein 1)
- FOXN1 (forkhead box N1)
- FXYD3 (FXYD domain containing ion transport regulator 3)
- GJB3 (gap junction protein beta 3)
- GJB4 (gap junction protein beta 4)
- GJB5 (gap junction protein beta 5)
- GPR87 (G protein-coupled receptor 87)
- GRHL1 (grainyhead like transcription factor 1)
- GRHL2 (grainyhead like transcription factor 2)
- GRHL3 (grainyhead like transcription factor 3)
- HEPHL1 (hephaestin like 1)
- IGFL1 (IGF like family member 1)
- IGSF3 (immunoglobulin superfamily member 3)
- ITGB6 (integrin subunit beta 6)
- IVL (involucrin)
- KCTD1 (potassium channel tetramerization domain containing 1)
- KLK5 (kallikrein related peptidase 5)
- KRT14 (keratin 14)
- KRT15 (keratin 15)
- KRT16 (keratin 16)
- KRT17 (keratin 17)
- KRT4 (keratin 4)
- KRT5 (keratin 5)
- KRT6A (keratin 6A)
- KRT6B (keratin 6B)
- KRT6C (keratin 6C)
- KRT78 (keratin 78)
- KRT80 (keratin 80)
- LAD1 (ladinin 1)
- LAMA3 (laminin subunit alpha 3)
- LCE1B (late cornified envelope 1B)
- LGALS7B (galectin 7B)
- LIPK (lipase family member K)
- LY6D (lymphocyte antigen 6 family member D)
- LYPD6B (LY6/PLAUR domain containing 6B)
- MYO5B (myosin VB)
- NECTIN4 (nectin cell adhesion molecule 4)
- NTF4 (neurotrophin 4)
- OVOL1 (ovo like transcriptional repressor 1)
- PADI3 (peptidyl arginine deiminase 3)
- PGLYRP3 (peptidoglycan recognition protein 3)
- PGLYRP4 (peptidoglycan recognition protein 4)
- PKP1 (plakophilin 1)
- PKP3 (plakophilin 3)
- POF1B (POF1B actin binding protein)
- PROM2 (prominin 2)
- RAB25 (RAB25, member RAS oncogene family)
- RAET1L (retinoic acid early transcript 1L)
- RBBP8NL (RBBP8 N-terminal like)
- RHOV (ras homolog family member V)
- RNASE7 (ribonuclease A family member 7)
- S100A14 (S100 calcium binding protein A14)
- S100A2 (S100 calcium binding protein A2)
- S100A7 (S100 calcium binding protein A7)
- SACK1B (scaffolding CK1 anchoring protein B)
- SCEL (sciellin)
- SCNN1B (sodium channel epithelial 1 subunit beta)
- SDC1 (syndecan 1)
- SDR16C5 (short chain dehydrogenase/reductase family 16C member 5)
- SERPINB13 (serpin family B member 13)
- SERPINB3 (serpin family B member 3)
- SERPINB5 (serpin family B member 5)
- SFN (stratifin)
- SLITRK6 (SLIT and NTRK like family member 6)
- SLURP1 (secreted LY6/PLAUR domain containing 1)
- SPINK5 (serine peptidase inhibitor Kazal type 5)
- SPRR1A (small proline rich protein 1A)
- SPRR1B (small proline rich protein 1B)
- SPRR2A (small proline rich protein 2A)
- SPRR2D (small proline rich protein 2D)
- SULT2B1 (sulfotransferase family 2B member 1)
- SYT8 (synaptotagmin 8)
- TACSTD2 (tumor associated calcium signal transducer 2)
- TFAP2A (transcription factor AP-2 alpha)
- TFAP2C (transcription factor AP-2 gamma)
- TMPRSS11E (transmembrane serine protease 11E)
- TP63 (tumor protein p63)
- TRIM29 (tripartite motif containing 29)
- VTCN1 (V-set domain containing T cell activation inhibitor 1)
- WNT7B (Wnt family member 7B)
- ZNF750 (zinc finger protein 750)

Set: Harlequin ichthyosis ORPHA:457
